Disease: pervasive developmental disorder
Species: Danio rerio
Database: Alliance of Genome Resources disease annotations
Description: A developmental disorder of mental health that refers to a group of five disorders characterized by impairments in socialization and communication, as well as restricted interests and repetitive behaviors.
Identifier: DOID:0060040
Synonyms: pervasive child development disorders; pervasive development disorder; pervasive development disorders
Parent terms: is a developmental disorder of mental health; is a Neurodevelopmental Disorders
Child terms with annotated genes: autism spectrum disorder (370); congenital variant of Rett syndrome (1); Rett syndrome (5)
Further genes annotated only to more specific terms: 374
Evidence codes: IEA electronic annotation

Associated genes (4):
- drd4-rs (dopamine receptor D4 related sequence): marker via orthology, IEA based on DRD4 (Hsa)
- drd4a (dopamine receptor D4a): marker via orthology, IEA based on DRD4 (Hsa)
- drd4b (dopamine receptor D4b): marker via orthology, IEA based on DRD4 (Hsa)
- drd5a (dopamine receptor D5a): marker via orthology, IEA based on DRD5 (Hsa)
